# CK1D/CSNK1D

Organism: Homo sapiens
Source: PTMsigDB
Category: kinase substrate sites curated by PhosphoSitePlus

Substrates and sites (28):
- APC (APC regulator of Wnt signaling pathway): S1507; S1510; S1504; S1505
- BACE1 (beta-secretase 1): S498
- CDH1 (cadherin 1): S844
- CTNNB1 (catenin beta 1): S45
- DCK (deoxycytidine kinase): S11; T72; S15; S74
- DVL2 (dishevelled segment polarity protein 2): S143; T224
- EPAS1 (endothelial PAS domain protein 1): T528; S383
- HIF1A (hypoxia inducible factor 1 subunit alpha): S247
- KIR3DL1 (killer cell immunoglobulin like receptor, three Ig domains and long cytoplasmic tail 1): S388; S385
- LRP6 (LDL receptor related protein 6): S1490
- LZTS2 (leucine zipper tumor suppressor 2): S224; S273; S220; S277
- MAPT (microtubule associated protein tau): S396; S404; S202; T205
- MDM2 (MDM2 proto-oncogene): T351; S386; S260; S350; S172; T365; S176; S229; S269; S220; S262; S342; S166; T419; S373; S290; S118; S253; S121; S240; T279
- MTSS1 (MTSS I-BAR domain containing 1): S322
- NCOA3 (nuclear receptor coactivator 3): S601
- NEDD9 (neural precursor cell expressed, developmentally down-regulated 9): T804; S780
- PER2 (period circadian regulator 2): S662; S668; S665
- PPP5C (protein phosphatase 5 catalytic subunit): T362
- PRKD2 (protein kinase D2): S244
- PSEN2 (presenilin 2): S330; S327
- SMARCA4 (SWI/SNF related BAF chromatin remodeling complex subunit ATPase 4): S35; S31
- TARDBP (TAR DNA binding protein): S393; S317; S409; S305; S410; S333; S395; S403; S404; S389; S292; S92
- TOP2B (DNA topoisomerase II beta): S1130
- TP53 (tumor protein p53): S9; T18; S20
- UHRF1 (ubiquitin like with PHD and ring finger domains 1): S95
- WEE1 (WEE1 G2 checkpoint kinase): S212
- YAP1 (Yes1 associated transcriptional regulator): S384
- ZNF322 (zinc finger protein 322): S396
